GO term: regulation of sprouting angiogenesis
Species: Canis lupus familiaris
Database: Gene Ontology annotations
Description: Any process that modulates the frequency, rate or extent of sprouting angiogenesis.
Identifier: GO:1903670
Parent terms: is a regulation of angiogenesis
Regulates: regulates sprouting angiogenesis
Child terms with annotated genes: negative regulation of sprouting angiogenesis (5); positive regulation of sprouting angiogenesis (11)
Aspect: biological process
Evidence codes: IBA biological aspect of ancestor; IEA electronic annotation; ISS sequence or structural similarity

Genes annotated directly (4):
- GLUL (glutamate-ammonia ligase): involved in, IEA; ISS
- PPP1R16B (protein phosphatase 1 regulatory subunit 16B): involved in, IBA; IEA
- RHOJ (ras homolog family member J): involved in, IEA
- TSPAN18 (tetraspanin 18): involved in, IEA

Further genes annotated to more specific terms (16):
ALOX5, BMPER, CLIC3, CREB3L1, DSG2, FGF1, ITGA5, JAK1, JCAD, JMJD8, KLF2, PDPK1, PIK3CB, TGM2, THBS1, TNN
